microRNA set: UNC45A
Species: Homo sapiens
Database: miEAA, NPInter mature

microRNAs (17):
hsa-miR-106b-3p, hsa-miR-125a-3p, hsa-miR-141-3p, hsa-miR-23b-3p, hsa-miR-29a-3p, hsa-miR-29b-2-5p, hsa-miR-29c-3p, hsa-miR-3065-3p, hsa-miR-3156-5p, hsa-miR-324-3p, hsa-miR-338-3p, hsa-miR-4251, hsa-miR-4277, hsa-miR-572, hsa-miR-766-3p, hsa-miR-885-3p, hsa-miR-93-3p
